# Vaccinia virus Ankara intermediate gene transcription factor VITF-1

Organism: Homo sapiens
Source: Enrichr library Virus-Host PPI P-HIPSTer 2020
Set type: human proteins that interact, or are predicted to interact, with a virus or viral protein
Resource: http://phipster.org/

Genes (50):
BAG3 SRC ATM CD8A STAT3 R3HDM1 B2M DAAM1 PSMD4 LILRB2 DTX3 YLPM1 FN1 FBXO11 EVL ARRB2 TP53 ARHGEF11 LILRB1 PSMD1 PDE4D PFAS HSPA5 SRPK2 TRIB3
WASF1 ESPN FMNL1 HSP90AB1 ITGA4 TRIM66 STAT1 VCAM1 EZR MEX3C AHCY TRIM28 TUBB SQSTM1 FASLG ENAH GRB2 ANTXRL VARS1 ARHGEF4 CDK2 EP300 ESR1 DIAPH1 EGFR
